# retina morphogenesis in camera-type eye

Organism: Sus scrofa
Source: Gene Ontology annotations
Aspect: biological process
Evidence codes: IEA electronic annotation

The process in which the anatomical structure of the retina is generated and organized.

Genes annotated directly: involved in, IEA (4):
- DLL1 (delta like canonical Notch ligand 1)
- CRB1 (crumbs cell polarity complex component 1)
- LRP5 (LDL receptor related protein 5)
- PROM1 (prominin 1)

Further genes annotated to more specific terms (19):
SOX9 RBP4 MEGF11 PTF1A ZHX2 NRL CRB2 PTPRM RS1 PROX1 SAMD7 TSPAN12 RDH13 HIPK1 TFAP2B RP1 HIPK2 LHX1 PROX2

Identifier: GO:0060042
Synonyms: retina morphogenesis in camera-style eye; retinogenesis
Parent terms: is a anatomical structure morphogenesis; part of camera-type eye morphogenesis; part of retina development in camera-type eye
Child terms with annotated genes: retina layer formation (10); retinal bipolar neuron differentiation (1); embryonic retina morphogenesis in camera-type eye (6); camera-type eye photoreceptor cell differentiation (6)
